t53-cortex_male_1w
Rattus norvegicus (genes given as human orthologs), Harmonizome dataset MoTrPAC Rat Endurance Exercise Training

rat tissue sample identified by [tissue]_[sex]_[age in weeks] (Molecular Transducers of Physical Activity Consortium)

Set type: tissue sample
Association: gene-tissue sample association by differential expression of gene across tissue samples
Measurement: gene expression by RNA-seq

High expression (1):
MAP2K3

Low expression (2):
- MBOAT7 (membrane bound acylglycerophosphatidylinositol O-acyltransferase MBOAT7)
- RSPH4A (radial spoke head component 4A)
